Organism: Rattus norvegicus
Source: miEAA, GO Annotations indirect mature

microRNAs (3):
rno-miR-134-5p, rno-miR-144-3p, rno-miR-451-5p

microRNA set: lncRNA binding (GO:0106222)
